carnitine O-octanoyltransferase activity
Drosophila melanogaster, Gene Ontology annotations

Catalysis of the reaction: (R)-carnitine + octanoyl-CoA = CoA + O-octanoyl-(R)-carnitine.

Identifier: GO:0008458
Parent terms: is a carnitine O-acyltransferase activity
Aspect: molecular function
Evidence codes: IBA biological aspect of ancestor; IEA electronic annotation; ISS sequence or structural similarity

Genes annotated directly (1):
- CROT (Carnitine O-octanoyltransferase): enables, IEA; IBA; ISS PMID:22758915
